3-mercaptopyruvate sulfurtransferase activity
Macaca mulatta, Gene Ontology annotations

Catalysis of the reaction: 2-oxo-3-sulfanylpropanoate + [thioredoxin]-dithiol = [thioredoxin]-disulfide + hydrogen sulfide + pyruvate + H+. Note that 2-oxo-3-sulfanylpropanoate is also known as 3-mercaptopyruvate.

Identifier: GO:0016784
Synonyms: 3-mercaptopyruvate sulphurtransferase activity; mercaptopyruvate sulfurtransferase activity
Parent terms: is a sulfurtransferase activity
Aspect: molecular function
Evidence codes: IBA biological aspect of ancestor; IEA electronic annotation

Genes annotated directly (1):
- MPST (mercaptopyruvate sulfurtransferase): enables, IBA; IEA
